GO term: regulation of programmed cell death
Species: Bos taurus
Database: Gene Ontology annotations
Description: Any process that modulates the frequency, rate or extent of programmed cell death, cell death resulting from activation of endogenous cellular processes.
Identifier: GO:0043067
Parent terms: is a regulation of cellular process
Regulates: regulates programmed cell death
Child terms with annotated genes: regulation of apoptotic process (676); positive regulation of programmed cell death (252); negative regulation of programmed cell death (413); regulation of programmed necrotic cell death (13); regulation of ferroptosis (19); regulation of hydrogen peroxide-mediated programmed cell death (4); regulation of autophagic cell death (2)
Aspect: biological process
Further genes annotated only to more specific terms: 705
Evidence codes: IEA electronic annotation

Genes annotated directly: involved in, IEA (6):
- ACER3 (alkaline ceramidase 3)
- SLC7A11 (solute carrier family 7 member 11)
- ZDHHC17 (zinc finger DHHC-type palmitoyltransferase 17)
- TIGAR (TP53 induced glycolysis regulatory phosphatase)
- LOC101905053 (baculoviral IAP repeat-containing protein 2-like)
- CNTF (ciliary neurotrophic factor)
